Organism: Homo sapiens
Source: Harmonizome dataset GO Biological Process Annotations 2023
Set type: biological process
Association: gene-biological process associations from curated gene annotations
Measurement: association by literature curation

Genes (9):
- ASS1 (argininosuccinate synthase 1)
- GLUD1 (glutamate dehydrogenase 1)
- IDH1 (isocitrate dehydrogenase (NADP(+)) 1)
- IDH2 (isocitrate dehydrogenase (NADP(+)) 2)
- IDH3A (isocitrate dehydrogenase (NAD(+)) 3 catalytic subunit alpha)
- IDH3B (isocitrate dehydrogenase (NAD(+)) 3 non-catalytic subunit beta)
- IDH3G (isocitrate dehydrogenase (NAD(+)) 3 non-catalytic subunit gamma)
- PCK1 (phosphoenolpyruvate carboxykinase 1)
- SIRT4 (sirtuin 4)

Set: tricarboxylic acid metabolic process
The chemical reactions and pathways involving dicarboxylic acids, any organic acid containing three carboxyl (COOH) groups or anions (COO-). (Gene Ontology, GO_0072350)
Link: http://amigo.geneontology.org/amigo/term/GO_0072350
